Organism: Mus musculus
Source: Enrichr library TRRUST Transcription Factors 2019
Set type: curated targets of a transcription factor
Resource: https://www.grnpedia.org/trrust/

Genes (18):
- Plcg2 (phospholipase C, gamma 2)
- Olig2 (oligodendrocyte transcription factor 2)
- Ascl1 (achaete-scute family bHLH transcription factor 1)
- Prdm1 (PR domain containing 1, with ZNF domain)
- Birc5 (baculoviral IAP repeat-containing 5)
- Sox9 (SRY (sex determining region Y)-box 9)
- Tyrobp (TYRO protein tyrosine kinase binding protein)
- Hoxd1 (homeobox D1)
- Lfng (LFNG O-fucosylpeptide 3-beta-N-acetylglucosaminyltransferase)
- Hesx1 (homeobox gene expressed in ES cells)
- Hes1 (hes family bHLH transcription factor 1)
- Fos (Fos proto-oncogene, AP-1 transcription factor subunit)
- Cdkn1a (cyclin dependent kinase inhibitor 1A)
- Cr2 (complement receptor 2)
- Nfatc1 (nuclear factor of activated T cells, cytoplasmic, calcineurin dependent 1)
- Cdh2 (cadherin 2)
- Rlim (ring finger protein, LIM domain interacting)
- Nodal (nodal growth differentiation factor)

Gene list: RBPJ mouse
